Organism: Drosophila melanogaster
Source: Alliance of Genome Resources disease annotations
Evidence codes: IEA electronic annotation

Associated genes (1):
- GlcAT-I (Glucuronyltransferase I): implicated via orthology, IEA based on B3GAT3 (Hsa)

Disease: Larsen-like syndrome B3GAT3 type
A syndrome that is characterized by laxity, dislocations and contractures of the joints, short stature, foot deformities (e.g. clubfeet), broad tips of fingers and toes, short neck, dysmorphic facial features (hypertelorism, downslanting palpebral fissures, upturned nose with anteverted nares, high arched palate) and various cardiac malformations and has material basis in homozygous mutation in the B3GAT3 gene on chromosome 11q12.
Identifier: DOID:0080575
Synonyms: autosomal recessive Larsen syndrome; JDSCD; Larsen syndrome, recessive; Larsen syndrome, recessive type; multiple joint dislocations, short stature, and craniofacial dysmorphism with or without congenital heart defects; multiple joint dislocations, short stature, craniofacial dysmorphism, and congenital heart defects
Parent terms: is a autosomal recessive disease; is a congenital heart disease; is a Larsen-Like Syndromes; is a Growth Disorders; is a Craniofacial Abnormalities
